Gene list: P2RX5
Species: Homo sapiens
Database: Enrichr library BioPlex 2017
Set type: proteins that physically interact with the named protein or belong to its complex
Resource: http://bioplex.hms.harvard.edu/

Genes (23):
ADCK1, ARV1, BRAT1, CANX, CLSTN1, DNAJB9, DPH1, GALNS, HYCC1, ITPA, LOC100507680, MSMO1, MTFR1, NOP56, PBXIP1, PDS5B, STK17B, TIMM17A, TMEM131, TNPO3, TTC17, USP30, WDR45B
